Organism: Homo sapiens
Source: Harmonizome dataset Klijn et al., Nat. Biotechnol., 2015 Cell Line Gene CNV Profiles
Set type: cell line
Association: gene-cell line associations by copy number variation of gene across cell lines
Measurement: copy number variation by microarray

High copy number (1641):
RACGAP1P1, PLEKHA8P1, DBX2, RNY5, ADAMTS20, NELL2, TMEM117, KDR, ANO6, TWF1, IRAK4, PUS7L, KIT, SLC2A13, LINC00938, ARID2, SCAF11, SLC38A2, SLC38A1, MIR4494, REDIC1, PCED1B-AS1, MIR4698, AMIGO2, PCED1B,
RPAP3, ENDOU, ABCD2, LOC100288798, SLC38A4, SRD5A3, GXYLT1, LRRK2, CNTN1, RAPGEF3, LINC01301, DOCK8-AS1, ZNG1A, WASHC1, DDX11L5, FAM138C, MIR1302-9, FOXD4, CA8, PCOTH, FIP1L1, C1QTNF9B, LNX1-AS2, LNX1, GSX2,
LNX1-AS1, PDGFRA, RPL21P44, CHIC2, RAB2A, NALF1, KIF21A, MUC19, YAF2, MIR1267, PDZRN4, PRICKLE1, ZCRB1, PPHLN1, RLN2, DOCK8, TNFSF13B, ERMP1, LIG4, ABHD13, JPT2, MIR3177, RIC1, MAPK8IP3, PDPK1,
LOC652276, CRAMP1, LMF1, CEMP1, MIR3178, ATP6V0C, CCNF, IFT140, AMDHD2, NTN3, TEDC2, TBC1D24, TPSG1, TPSB2, CACNA1H, TPSAB1, TPSD1, ABCA17P, ERVV-1, TOLLIP, SOX8, TOLLIP-DT, MUC5B, PRR25, ZNF75A,
TMEM204, TIGD7, MUC6, LINC00921, ZNF263, MSLN, MSLNL, MIR662, GNG13, RPUSD1, CHTF18, NACA4P, TSPAN4, POLR2L, CHID1, LOC100131262, AP2A2, PRSS27, ABCA3, RFX3, UNKL, GNPTG, TSR3, JMJD8, WDR24,
STUB1, FBXL16, RHOT2, RHBDL1, RLN1, BAIAP3, UBE2I, KCTD5, C1QTNF8, RNPS1, DCAF4L2, SSTR5, SSTR5-AS1, EME2, MRPS34, NME3, SPSB3, NUBP2, MIR4717, MIR3677, MIR940, SRRM2-AS1, CIAO3, CCDC78, GS52,
METRN, HAGHL, ANTKMT, CD151, GALNT13, FLJ42627, ECI1, WDR90, ZMYM2, LOC100130285, LOC100287175, MCRIP2, OR1F1, METTL26, MEFV, IGFALS, OR2C1, UQCC4, KCNJ3, SRRM2, DECR2, MOB2, CRACR2B, AXIN1, SLX4,
CREBBP, TELO2, LOC100134368, MUC2, OR1F2P, ZNF200, WFIKKN1, CCDC154, RAB40C, RGS11, ERVV-2, MIR3180-5, MIR4516, FAM234A, PKD1, NME4, CASKIN1, RAB11FIP3, E4F1, RPLP2, SNORA52, PNPLA2, DNASE1L2, SNORD60, SNHG19,
TRAF7, RAB26, KCNH7, PIDD1, LOC100506518, LOC171391, IFT38, CEND1, SLC25A22, NLRC3, FLYWCH1, PDIA2, ARHGDIG, BRSK2, MIR1225, MIR5587, LINC00235, HAGH, TSC2, CTSD, ELAVL2, C16orf90, MLST8, ATP9B, HCFC1R1,
LOC100128770, BICDL2, THOC6, PGAP6, PGP, CAPN15, FAHD1, GATD1, BRICD5, FLYWCH2, PTX4, IFITM10, RPRM, GPD2, CLCN7, GCA, FAP, MTRNR2L4, ZNF174, ZSCAN32, CDHR5, IRF7, IFIH1, GCG, GREP1,
PAQR4, PKMYT1, KREMEN2, PHRF1, LUC7L, CLDN9, CTDP1, DPP4, NFATC1, PIGQ, LOC100144595, KRTAP5-5, FAM99A, NTHL1, MRPL28, ZSCAN10, NHERF2, MMP25, SCT, NHLRC4, TNFRSF12A, DUSP8, KRTAP5-1, TALDO1, PRSS33,
ELOB, LOC100507419, MMP16, CORO7-PAM16, CORO7, ADCY9, ZNF213, ZNF205-AS1, ZNF205, ZNF213-AS1, KRTAP5-4, CCL3L3, TBC1D3B, GLIS2, PAM16, PRSS22, TSPAN32, ZNF597, VASN, NR4A2, ERVK13-1, KRTAP5-AS1, DEAF1, HBA1, HBQ1,
EPS8L2, CLDN6, TMEM80, MEIOB, PRR35, PRSS30P, TRAP1, TBR1, SCGB1C1, LOC653486, RIC8A, CIMAP1A, LOC100134822, LINC01001, BET1L, MIR210, LOC143666, MIR210HG, NAA60, CUX2, SCFD2, MIR3176, DNAJA3, CDIP1, HMOX2,
NMRAL1, DNASE1, ZNF236, RASSF7, SLC4A10, PRSS21, PRSS41, IL32, MGRN1, C11orf21, PSMD14, UBN1, KCNG2, DRD4, SIRT3, CASP16P, SMIM22, ROGDI, SEPTIN12, GLYR1, ERMN, GALNT5, ASCL2, ACVR1C, HS3ST6,
HBM, PTDSS2, FAM133DP, HBA2, LINC00254, RNF151, GFER, TBL3, NOXO1, RNH1, ZNF598, NPW, SYNGR3, SNORA64, SNHG9, MSRB1, SNORA10, RPL3L, SNORA78, RPS2, NDUFB10, CBLN2, SIGIRR, ACVR1, CDKN2B-AS1,
ZNF500, KRTAP5-3, FIGN, KRTAP5-2, PPL, TANK, KRTAP5-6, SALL3, UBALD1, NUDT16L1, ANO9, C16orf96, ANKS3, DNAAF8, HRAS, CYTIP, HBZ, LMNTD2, LOC692247, LY75-CD302, MPG, FAM74A1, SPATA31A1, LOC645321, ZG16B,
LOC100131655, BAZ2B, LSP1, CDKN2B, CDKN2A, RHBDF1, SYT8, H19, MIR675, MRPL23-AS1, NPRL3, TNNI2, LOC606724, SMG1P2, SLX1B, LOC388242, BOLA2, SULT1A4, SLX1B-SULT1A4, CDIPTOSP, LY75, CDIPT, PKP4, NPIPB11, FAM99B,
LOC100505570, MIR4298, RBMS1, MRPL23, CCDC148, MIR4785, LOC400655, TANC1, TP53I11, PTPRD, PKP3, ZNF407, ITGB6, PARD6G, LRRC56, CDKN2A-AS1, SLC66A2, SNRNP25, MYOD1, LOC643072, CDH7, LOC100506422, LOC400661, LOC100505853, PARD6G-AS1,
SH2B3, UPP2, B4GALNT4, MVP, CNTNAP3, TSPAN18, C16orf54, SEZ6L2, PAGR1, KIF22, MAZ, PRRT2, ZG16, PSMD13, TNNT3, SRL, RBFOX1, CCDC148-AS1, TFAP4, CD302, POLR3K, MBP, SMIM21, ANO5, LOC339298,
LOC100507501, SNX29P2, LINGO2, PLA2R1, FBXO15, KCNC1, MARCHF7, IGF2, WDSUB1, LOC100505948, SLC67A1-AS, TIMM21, DAPL1, KCTD13, CDKN1C, CDH19, KCNQ1DN, ADNP2, NLRP6, SCN1A, SERGEF, PTGR3, PHLDA2, TXNL4A, HSBP1L1,
SLC67A1, MIR31HG, ZNF516, PHETA1, NAP1L4, IFNE, MIR31, UBE2MP1, LINC01239, TUSC1, NOC2L, C16orf89, TSHZ1, PGGHG, IFNA1, RBFADN, MIR483, MGC34800, TTC21B-AS1, TTC21B, GLIDR, LOC100506124, IGF2-AS, MRGPRG, ZNF658B,
SPATA31A5, CCDC102B, PLEKHN1, MRGPRG-AS1, IFNA8, ZNF658, FLJ44313, OSBPL5, SCN2A, CHRNA10, IFNA6, FAM74A3, SPATA31A3, OTOG, LOC284294, ATXN2, ASPHD1, RBFA, IFNA2, IFNA13, KLHL9, RRN3P2, SLC7A5P1, NAGPA-AS1, NAGPA,
SULT1A2, SGF29, SPN, SNORA54, IFNA22P, IFNA5, FGF7P3, KLHL17, LOC100126784, DMRTA1, C18orf63, CSRNP3, IL27, APOBR, NUPR1, RTTN, MIR4686, RIC3, TH, INS-IGF2, INS, ROCK1, DDX11L10, QPRT, ART1,
SEC14L5, XYLT1, CD226, DOC2A, HIRIP3, MOB3B, LRRC19, TMEM219, TAOK2, INO80E, IGFBPL1, IFT74, GALNT3, TUB, KCNQ1OT1, SLC38A11, ART5, TLCD3B, FIMP1, ALDOA, NAV2, PPP4C, IFNA17, TBX6, YPEL3,
METTL22, IFNA14, PLAA, LOC400654, LOC100505776, LOC100505870, CARS1, SCN3A, SLC60A2, IFNA7, IFNA10, IFNA16, SULT1A1, LOC441601, SCNN1B, CDR2, FBRS, LOC730183, TMX3, NPIPB8, NPIPB9, CD19, PRR14, TVP23A, LOC100505817,
POLR3E, RABEP2, IFNA4, EIF3C, LOC643542, TRPC2, MIR876, MRGPRX2, TRIM6-TRIM34, ATP2A1, LOC221122, MIR873, IFITM3, IFITM1, IFITM2, ZDHHC13, NETO1, IFITM5, RRN3P3, RIT2, NLRP10, TRIM6, COBLL1, EIF3F, CYB5R2,
TRIM34, GREB1L, RPL27A, SNORA3A, SNORA3B, CLN3, CPPED1, PHKG2, CFAP119, NFATC2IP, MIR4517, USH1C, TRIM78P, SPNS1, CIITA, LOC100508329, C12orf76, ANKRD13A, SRCAP, LUZP2, OR7E12P, LOC100862671, SERPINB10, TSSC2, RNF40,
ZNF629, MRGPRX4, SNORA70F, ALDH1B1, WDR7, SMG1P1, NPIPB5, MIR4486, OR51G2, IFNA21, IFT81, DBX1, OTOAP1, LINC00908, SOX6, OR51S1, TEK, HACD4, OR51A7, MIR4694, LINC00305, SH2B1, MRPL17, GRB14, TUFM,
MIR4721, ZNF195, SERPINB2, VHRT, SNORA30, LOC100289092, CYB5A, MIR4718, HPS5, EIF3CL, NPIPB6, MTAP, MRGPRX3, CAAP1, HMSD, SAA3P, XPO6, IFNB1, SAAL1, SNX29, COG7, GGA2, PALB2, UBFD1, EARS2,
NDUFAB1, DCTN5, PLK1, PRDM11, PERM1, TRIM5, EQTN, LAT, USP31, NELL1, OR10A2, OR10A5, IFNW1, LOC642929, LOC728034, LOC100509620, ANKRD20A2P, ANKRD20A3P, BMS1P12, LOC554249, LINC01189, AQP7P3, ZNG1F, FAM95B1, OR10A4,
RNU6-39P, OR51T1, OR6A2, DENND5A, PPFIBP2, OR2AG1, MIR548AV, NUBP1, PPTC7, LOC100505797, TCTN1, RSL1D1, ISG15, SAA2, IQCK, BCAR4, SERPINB8, MYL2, SLC17A6, RAD9B, OR51G1, ZKSCAN2, ATP2A2, MIR4751, GTF2H1,
SCNN1G, DIPK1C, ATF5, MIR3159, ABCC1, EIF2AK3, LOC647086, DSEL, SNRPD1, CCKBR, CNGA4, C11orf42, FHIP1B, ESCO1, HS3ST4, TXNDC11, TIMM10B, ARFIP2, MRGPRE, UEVLD, ATXN2L, RNF141, EEF2K, CARHSP1, MIR924HG,
FANCF, TPH1, AQP8, LOC100289290, GALR1, HES4, REXO6P, ABHD3, TSG101, SH3GL2, UQCRC2, NUP98, OR2AG2, ZNF689, ZNF785, ERN2, AMPD3, PPP1CC, PMM2, SAA2-SAA4, TPP1, TRIM66, CNDP2, FOXI3, GSPT1,
GDPD3, SAA1, OR52B2, DCC, NAV2-AS5, CSRP3, E2F8, PIK3C3, DCHS1, MIR320C1, NAV2-AS4, CORO1A, HAPSTR1, ZC3H7A, LOC100505564, DEXI, HVCN1, SNN, OR4C13, OR4C12, SAA4, DOK6, NUP62, LINC01242, LOC494141,
VPS35L, HOXD1, NPIPB4, OR51F2, ANAPC7, VPS29, LOC729950, SPTY2D1, LYVE1, GPN3, FAM216A, ARPC3, DCUN1D3, ALG1, MIB1, TXNL1, MIR1-2, MIR133A1, MIR5691, ZNF764, SLX1A-SULT1A3, SLX1A, LOC613037, LOC613038, SULT1A3,
BOLA2B, LDHA, CD82, BMERB1, OR51A2, OR51A4, MTRNR2L8, MIR4485, CGB1, CGB2, SNAR-G1, SNAR-G2, CGB8, CGB7, OR52W1, MIR4320, LDHAL6A, AGRN, CGB5, IRAG1-AS1, HOXD9, HOXD12, HOXD13, HOXD10, HOXD11,
SPMIP9, CCDC63, GRIN2A, MTMR12, LOC399886, GPRC5B, TEKT5, SLC25A51, MAPK3, LDHC, LYRM1, USP7, CCDC178, MISFA, INSC, NCR3LG1, LINC02167, ABCC6, LINC00907, TRIM22, ATP12A, HAGLR, OR10A3, LOC1720, ILK,
TAF10, OR52B6, TRIM3, NLRP14, ELP4, KNOP1, OTOA, CTF1, FBXL19-AS1, MIR762, OR51F1, GVINP1, BCL7C, KC6, IRAG1, IGSF6, OLFML1, MIR5583-2, MIR5583-1, METTL9, FBXL19, ZNF688, LOC100132330, MIR3680-1, MIR3680-2,
SMG1P3, SLC7A5P2, SETD1A, MIR4436A, ANKRD36BP2, HPX, RRP8, HOXD4, HOXD3, MIR10B, ZNF214, RBMXL2, MIR924, GAS2, SBK1, NOP53, SNORD23, FTL, RRN3P1, BAX, LINC01630, OR52R1, OVCH2, ACSM2A, OR10A6,
DENND2B, CLEC16A, HOXD8, HOXD-AS2, SNX29P1, LOC100190986, NPIPB3, PLEKHA7, OR56B4, DHDH, TMEM186, HDHD2, NR1H2, GYS1, EHD2, OR2D2, GSG1L, NDUFS3, ERI2, KBTBD4, LOC81691, FAM180B, MIR302E, PTPMT1, SHB,
C1QTNF4, C11orf58, ZNF747, RPIA, MTCH2, SOCS6, KATNAL2, ELOA3BP, ELOA2, ELOA3DP, ELOA3P, NAPSA, SMG1P5, DNAH3, KRT8P41, ABAT, ADM, TMEM41B, GDE1, IER3IP1, OR51I1, MIR4318, MOSMO, ZNF407-AS1, HSD3B7,
LOC646813, MIR548W, PDZD9, PIAS2, FLJ32255, LOC730974, SIGLEC11, DCAF10, OR52H1, SS18, CGB3, LHB, RUVBL2, TRMT10B, ONECUT2, OR56B1, HS3ST2, RNA5SP411, VWA3A, EXOSC3, MMP26, LOC283299, ARMC5, ACSM3, PHLPP1,
APBB1, UBQLNL, UBQLN3, TGFB1I1, ASCL3, CXXC1, IPO7, MBD1, AHSP, ORAI3, FAM220BP, MIR4519, SNORA23, SLC5A2, PIK3C2A, LOC100508408, RPS13, SNORD14A, SNORD14B, PRKCB, SCUBE2, TCF4, ST8SIA3, ZNF215, FOCAD,
GATA6-AS1, GATA6, ABCC8, MYO5B, CHST1, ZFP91-CNTF, C11orf16, AKIP1, ACSM5, SNORD58A, SNORD58B, PDILT, OR7E14P, SKOR2, PTPN5, MIR3179-3, MIR3180-3, UMOD, NOMO2, ZFP91, SYT4, OR52D1, CNDP1, ZNF768, GP2,
TMEM9B, NRIP3, SMAD2, MIPEP, DROSHA, SMPD1, NEDD4L, MARF1, ZNF267, GRHL2, POLD1, CCP110, OR51Q1, LOC153684, LOC100132356, LPXN, NAPSB, KCNA7, SNRNP70, SLC7A1, BBC3, NTF4, ABCC6P1, PSMA8, OR2D3,
GRWD1, MIR5011, TNFRSF17, OR51V1, SBF2, STX1B, MTMR6, LOC648987, LOC283194, SNORD97, EIF4G2, LITAF, KCNJ14, RUSF1, OR52L1, THUMPD1, NDE1, MIR4473, LOC400499, OR51I2, ZBTB7C-AS2, LOC100287413, TMEM114, OR5M8, CDH20,
STX4, CYTH2, KCNJ11, STK33, CHP2, IL4R, DNHD1, OR5M9, OR5M3, ANXA2R, OR5M11, LDAF1, SPATA31A6, SLC6A5, BICRA, ZNF843, CTR9, MIR484, ZFR, IMMP1L, MIR579, FAM95C, MPEG1, DTX4, IL4I1,
MIR4750, SHISA9, SYT13, ZNF521, COX6A2, OR5E1P, LOC100130458, OR5P3, ITGAD, ABCA15P, LOC440040, SETBP1, LIPG, ME2, NNT, PRMT3, SYT9, NUCB2, FAM201A, ANKRD18A, LOC100130938, SMAD4, NOMO3, LOC399491, PKD1P1,
MIR3179-2, MIR3180-2, ELAC1, CFAP53, LMTK3, HBB, C9orf72, LOC100506639, TMC7, MIR4749, PTOV1, RPL17-C18orf32, SNORD58C, MIR1539, PGAP2, RPL17, PRSS53, OR4A16, OR51L1, OR4A15, DNAH6, GLYATL1, RHOG, MIR3190, MIR3191,
SLC24A2, C5orf22, PNKP, VKORC1, HBBP1, HBD, HBG1, FLJ21408, DNAJC24, KCNC3, PAN3, IFNK, OR4D9, NUCB1, CD2BP2, TMC5, TULP2, PPP1R15A, NSMCE1, KIAA1328, OR52A1, OR52A5, RNF152, FECH, MIR4319,
STIM1, SVIP, RPS6, ZBED5-AS1, LINC-ROR, LIN7B, C19orf73, HBG2, MIR3591, MIR122, SCARNA17, ZBED5, ACAA2, CNTNAP3B, MIR491, SERPINB11, ZNF646, OR5P2, YBX3P1, PPFIA3, MLLT3, NUP58, LMO1, ZBTB35, OR52N5,
OR8U3, MYH11, ZNF143, EEF2KMT, PAN3-AS1, ANKS4B, RNF223, CNTLN, SERPINB7, CSNK2A3, ZCCHC2, EEF1AKMT1, SLC6A16, DCDC1, SPON1, COQ7, LOC100506258, TBC1D17, ZNF541, ITGAL, FAM111B, FAM111A, SIGLEC16, C18orf32, OR5M1,
LOC644656, MAPK4, FUNDC2P2, NIPBL, OR5M10, MRO, PTOV1-AS1, LOC100505474, MEIS3, SKA1, MEX3C, ST8SIA5, IGSF22, ARL6IP1, RPS15A, NAPA, AKT1S1, FUS, ZNF532, MC4R, PAX6, FUZ, HTATIP2, MED25, ALX4,
SMG1, ACER2, HBE1, ZP2, FBXO10, SLC8A2, ZNF668, CCDC9, PSPC1, SMYD1, ALPK2, INAFM1, RPS11, SNORD35B, MIR4324, LOC100506928, SNORD35A, MIR150, SNORD34, SNORD33, MIR4518, SEPHS2, RPL13A, SNHG18, MAP1LC3BP1,
SNORD123, C1orf159, NAPA-AS1, TRIM68, MIR4687, OR52I2, OR52I1, OR51M1, DCTPP1, ZNF771, XPO4, LINC01342, LRRC4C, SERPINB3, SERPINB4, TMEM86A, TRIM72, PYDC1, MIR4780, TRAPPC8, SUB1, SAE1, DHX34, SUCLG1, DNAJC21,
TRPM4, RRM1, OR10Q1, NOMO1, RAB27B, TBC1D10B, SYNGR4, GRIN2D, BTBD18, SELENOH, CCDC179, MIR4636, OACYLP, ZC3H4, RRAS2, HRC, OR52J3, SELENOW, TMX2-CTNND1, OR52E2, ATP8B1, NARS1, LIG1, CRYM, KRABD5,
ZSWIM9, MEP1B, CTNND1, CPT1C, OR52N1, KDELR1, OR52N4, CCBE1, TNP2, NPAS1, RPL18, NIM1K, MIR4474, OR5AR1, RCN3, OR9I1, OR6Q1, OR8K3, CLUHP3, SPIB, SLC25A51P1, OR5AP2, LOC100505549, DBP, SPHK2,
OR51B4, OR5B21, LOC100507205, FRMPD1, SLC35C1, KRCC1, OR4C15, PYCARD, TRIM51HP, SERPINB13, IL17D, SCAF1, BCL2L12, IRF3, POLR1E, MIR4743, SOCS1, OR5B2, ALDH16A1, FLT3LG, ADM5, PRMT1, MIR5088, DHRS11, CAVIN3,
CDH2, OR56A1, PRM3, RNU6-59P, TOMM5, VRK3, LOC648570, KPTN, CELF1, OR52B4, CPLANE1, PRM2, OR52N2, TMX2, MIR4458, PTH2, OR52E8, LCMT1, LCMT1-AS2, ZNF48, OR1S1, OR1S2, OR9Q2, OR9Q1, OR4D11,
OR4D10, TAF4B, PIGN, RIGI, OR8K1, PRSS36, OR4C16, LOC646719, OR51B6, RAD1, BRIX1, TMEM215, MICU2, FLJ32790, RRAGA, MTRNR2L1, ZDHHC5, ITGAX, C5AR2, C5AR1, LARGE2, ADAMTSL1, OR10W1, ITPRIPL2, KASH5,
SEPTIN1, MYL11, TRIM48, SNORD32A, RNU6-82P, COPB1, ABCC6P2, NPIPA2, NPIPA3, LOC100652777, FCGRT, MIR4527, CALCB, FABP1, LOC440028, LRP4-AS1, ZNF114, MALT1, SCARNA8, CARD8, PYCARD-AS1, KDM8, ZCCHC7, ACO1, GFY,
RELCH, HAUS6, CCDC171, FSHB, ARL14EP, PARVA, CPLX4, OR5D13, GLYATL2, LMAN1, RRN3, GOLPH3, ZBTB7C, RNF17, CA11, LRP4, PLIN2, OR51B2, NNT-AS1, MYBPC2, GARIN5A, EMC10, TEAD2, ODAD1, SERPINB12,
PSMA1, CKAP5, LOC100506114, DKKL1, DENND4C, CALCA, OR5B12, PLA2G10, NUP155, SLC14A2, PACSIN3, LOC100127909, ARFGAP2, RRAS, GLYAT, CTIF, PLEKHA4, LOC100288162, TNFRSF11A, CNTF, OR52M1, MAMSTR, RASIP1, JOSD2, CPAP,
SAXO1, SACK1E, OR5B17, LINC00424, PLA2G4C, OR8J1, OR8U9, OR8U8, OR8U1, EMP2, CRY2, MIR4529, OR8H1, EMP3, TMEM143, SEC14L1P1, F2, ALKBH3, BFAR, TMEM160, GTF3A, MTIF3, BCKDK, AP2A1, MED19,
PAX5, EPG5, TRABD2A, BCL2, RNU6-14P, EXT2, PRSS8, KAT8, TRIM21, SACS-AS1, PMAIP1, SACS, MIR3179-1, MIR3180-1, NPIPA1, MIR3670-1, MIR3670-2, FLT1, PIH1D1, SIGLEC15, RAPSN, PEX16, OR4S1, OR5B3, MIR1972-2,
MIR1972-1, SLC17A7, RAX, GRP, OR52E6, OR51B5, PRR12, TEAD1, DSC1, ACSM1, LOC100507384, FLT3, DYM, OR4D6, MOCOS, BNC2

Gene set: NCI-H1930
disease: carcinoma; classic small cell lung cancer (lung primary) (Cell Line Ontology, CLO_0008031)
